PD233593
Homo sapiens, Probes & Drugs

Targets (9):
- ALOX12 (arachidonate 12-lipoxygenase, 12S type): biochemical pActivity 4.75
- ALOX15 (arachidonate 15-lipoxygenase): biochemical pActivity 4.8
- FFP: biochemical pActivity 5.05
- HSD17B10 (hydroxysteroid 17-beta dehydrogenase 10): biochemical pActivity 5.15
- LEF: biochemical pActivity 5.6
- LMNA (lamin A/C): biochemical pActivity 4.85
- MAPT (microtubule associated protein tau): biochemical pActivity 4.85
- NPSR1 (neuropeptide S receptor 1): biochemical pActivity 4.5
- PKM (pyruvate kinase M1/2): biochemical pActivity 4.8
